# leukocyte

Organism: Homo sapiens
Source: TISSUES (Jensen lab), knowledge channel; confidence from 1 to 5
Aspect: BrendaTissueOBO

Any of the blood cells that are colorless, lack hemoglobin, contain a nucleus, and include the lymphocytes, monocytes, neutrophils, eosinophils, and basophils.

Genes annotated directly: confidence 4, UniProtKB-RC (734):
A8K854_HUMAN, AAK1, ABCB10, ABCB9, ABI1, ACAP2, ACIN1, ACP2, ACR, ACTN4, ACTR3, ADAM17, ADAP2, ADRA1A, ADRB2, AGO3, AGTR1, AHCTF1, AHNAK, AIF1, ALDH5A1, ALDH6A1, ALMS1, ALOX15, ANO10,
AP1M1, AP2B1, APAF1, APBB1IP, APC, APEX1, APOBEC1, APP, ARF6, ARHGAP45, ARHGDIA, ARHGDIB, ARHGEF39, ARIH1, ATP10D, ATP1A2, ATP2B1, ATP6V1A, ATR, ATXN7, AXIN2, AZGP1, AZU1, BAG1, BANP,
BCL2A1, BCLAF1, BDNF, BHLHE40, BIN1, BIN2, BLTP1, BMF, BPI, BRD7, BRD8, BTF3, C1QA, C1QC, C1S, C9orf78, CAP1, CAPN8, CAPZA1, CARD19, CASP10, CASP3, CASP6, CASP7, CASP8,
CASP9, CAVIN2, CCDC22, CCDC6, CCDC86, CCHCR1, CCKAR, CCL17, CCL23, CCL3, CCL3L1, CCL3L3, CCL4, CCL5, CCNG2, CCNK, CCNO, CCNY, CCP110, CCR1, CCR3, CCRL2, CD14, CD164, CD1A,
CD226, CD244, CD27, CD28, CD2BP2, CD300E, CD300LD, CD33, CD40, CD44, CD47, CD5, CD59, CD82, CD8B, CD9, CD93, CD99, CD99L2, CDC42, CDK5RAP2, CDS1, CDX2, CEACAM1, CEACAM3,
CEBPG, CEP131, CEP135, CEP164, CEP192, CEP290, CEP350, CEP43, CEP57, CEP63, CEP68, CEP70, CEP72, CEP76, CEP78, CFL1, CFLAR, CHAF1B, CHAT, CHD2, CHEK2, CHKB, CHST15, CHUK, CLASP2,
CLEC10A, CLEC17A, CLEC2D, CLEC7A, CLIP1, CMC4, COG3, COG4, CORO1A, COX6B1, CRACR2B, CRLF2, CRNKL1, CROCC, CSF1, CST3, CST5, CTDSP2, CTLA4, CTR9, CTSG, CXCL1, CXCL11, CXCL13, CXCL3,
CXCL5, CXCL8, CXCL9, CXCR3, CXCR4, CXCR5, CYB5R3, CYP4F2, CYP4F3, CYSLTR1, DCSTAMP, DGKA, DGLUCY, DIS3, DLGAP5, DMTN, DNAJC17, DNAJC3, DOCK2, DOK4, DRP2, DUSP7, DUT, E2F3, E9PJC4_HUMAN,
EDC4, EDRF1, EEF1D, EGR3, EIF4A3, EIF5B, ELANE, ENAH, ENO1, EPB41L2, EPN1, ERAP1, ERN1, ESM1, EVL, EXOSC10, FAAP100, FAF2, FANCA, FANCD2, FARSA, FAS, FASLG, FASTK, FAT1,
FBP1, FCGR2B, FCGR3B, FGD2, FGFBP2, FHL2, FIP1L1, FKBP4, FLNA, FLT3, FLVCR1, FMNL1, FN1, FNBP1, FOLR1, FOXM1, FPGS, FPR2, FUT4, FUT5, FXYD5, FYN, G3BP1, GAB3, GATA3,
GCA, GCH1, GLA, GLG1, GMPR2, GP1BB, GPR171, GPSM1, GPX3, GRB2, GRM3, GRN, GSC, GSTM4, GTF2H2, GZMA, GZMB, GZMK, H0Y2Z6_HUMAN, H2AC20, H3BML4_HUMAN, H3BPM9_HUMAN, HAUS2, HAUS4, HAUS5,
HBB, HCAR3, HDAC1, HDAC3, HDGF, HERC6, HGD, HGF, HHEX, HIRIP3, HLA-DRB1, HMGA1, HMGN1, HMGN2, HNRNPA1, HNRNPC, HNRNPD, HNRNPU, HP1BP3, HR, HRH4, HSP90AA1, HSPA4, HUS1, I3L1I5_HUMAN,
ICOSLG, IDS, IFI16, IFNA1, IFNA13, IFNA17, IFNA21, IFNAR2, IFNL2, IFNL3, IFNW1, IFT81, IGF2R, IL10, IL12RB2, IL13, IL13RA1, IL17A, IL17RA, IL18BP, IL1B, IL1R1, IL23R, IL27RA, IL33R,
IL37, IL9, ILF3, IPO5, IRAK3, IRF2, IRF8, ITGA6, ITGAE, ITGB2, ITGB7, ITPR1, IWS1, JPT1, JUP, KANSL1, KAT5, KBTBD8, KCNA3, KCNE1, KDM2A, KIAA0586, KIF2C, KIF4A, KIR2DL1,
KIR2DL3, KIR3DL1, KLF6, KLK3, KRT19, KTN1, LARP4B, LCK, LCN2, LCP1, LDHB, LGALS1, LIG1, LILRB1, LILRB2, LILRB3, LILRB4, LITAF, LMNB2, LMO7, LPA, LPAR3, LPAR6, LRCH3, LRRFIP2,
LSM14A, LSP1, LTB, LTC4S, LY6E, LY86, M6PR, MACROD1, MAL, MAP2K1, MAP2K3, MAP2K6, MAP3K1, MAP3K2, MAP3K8, MAP4K5, MARK3, MATR3, MBD1, MCM2, MDH1, MECOM, MECP2, MED25, MEFV,
MEN1, MERTK, MGAT2, MGRN1, MKKS, MKNK1, MKNK2, MLL4_HUMAN, MMP8, MMP9, MPHOSPH6, MPHOSPH8, MPHOSPH9, MPO, MS4A1, MSX1, MT-CYB, MT1H, MTCP1, MTNR1A, MTREX, MYH9, MYO1F, MYO7A, MYO9B,
MYOC, N4BP2, NAIP, NAT1, NCOA6, NCR2, NDFIP2, NEK2, NELFE, NFAM1, NFATC1, NFATC3, NFATC4, NFIL3, NFKBIA, NFKBID, NFKBIZ, NGF, NHERF1, NIBAN1, NLK, NLRC4, NLRP1, NLRP12, NOD2,
NOMO2, NR1D2, NR3C2, NRTN, NSFL1C, NT5E, NTF3, NUCKS1, NUMA1, NXF1, OAS1, OAS3, OASL, OFD1, OPRL1, OSGIN1, OSM, OTUD7B, OXA1L, P2RX5, P2RY2, PARD6A, PARG, PARVB, PCBP1,
PCM1, PCSK5, PDE4A, PDGFRA, PDHA1, PDS5B, PEAK3, PEX19, PF4, PGRMC1, PIGT, PIK3C2B, PIK3CD, PIK3R5, PILRB, PIP4K2A, PIP4P1, PLBD1, PLCG1, PLCG2, PLEC, PLEK, PLXDC2, PMP22, PNN,
POLE, PON1, POU2AF1, PPBP, PPIG, PPIL2, PPP1R12A, PPP1R8, PRCC, PREP, PRF1, PRKAR1A, PRKCSH, PRORP, PRPS1, PRPS2, PRSS21, PRTN3, PSIP1, PSMA3, PSMA7, PTAFR, PTCRA, PTGES3, PTK2,
PTK2B, PTPN11, PTPN2, PTPN7, PTPRC, PTPRCAP, RAC2, RACK1, RALGPS2, RALY, RAPH1, RASGRP1, RASGRP4, RBM14, RBM14-RBM4, RBM17, RBM25, RC3H2, RCC2, RCSD1, RELB, RET, REV1, REV3L, RFX5,
RFXANK, RFXAP, RIN2, RIN3, RIPK3, RIPOR2, RNF166, RNF19B, RNF41, RNF6, RO60, RPL4, RPS11, RPS21, RPS6KA3, RSL1D1, RUNX1, RUNX1T1, RUVBL1, RYR3, S100A12, S100A8, S100A9, S1PR5, SAFB2,
SAMHD1, SAP25, SASS6, SBF1, SCAF11, SCARF1, SCO2, SDCBP, SDCCAG8, SEC63, SELL, SELPLG, SEMA4D, SERPINA1, SERPINB2, SF1, SF3A1, SF3B2, SH2D1B, SH2D2A, SH3BP1, SH3KBP1, SIGLEC1, SIGLEC8, SIGMAR1,
SIPA1, SIRPA, SIRPB1, SIRPG, SKAP2, SLAMF1, SLAMF8, SLBP, SLC2A6, SLC35A2, SLC49A3, SLC7A5, SLF2, SLURP1, SMAD6, SMAP2, SMARCC2, SMC3, SNAP23, SNRNP200, SNRNP27, SNTB1, SNX20, SORL1, SORT1,
SOX6, SP110, SP3, SPN, SPOUT1, SRRM1, SRSF9, SSNA1, SSR4, ST3GAL4, STAM, STAMBP, STAMBPL1, STIM1, STK10, STRIP1, STX4, SULT1A3, SULT1A4, SYTL1, TBC1D10C, TCAIM, TCEA1, TCF4, TCF7,
TCFL5, TESPA1, TFAM, TFE3, THEMIS2, THNSL2, THOC1, THRAP3, THUMPD1, TIA1, TIMM17B, TLE5, TLR2, TLR5, TLX1, TM9SF1, TMEM40, TMPO, TMSB4X, TNFRSF10D, TNFRSF17, TNFRSF18, TNFRSF1A, TNFSF11, TNFSF13B,
TNIP1, TNIP3, TOMM40, TOP2B, TOR2A, TP73, TPD52L2, TPI1, TPP2, TRAF2, TRAF3, TRAIP, TRDMT1, TREM1, TRIM21, TRIM28, TRMO, TRPV2, TSC1, TSC2, TSC22D3, TSPAN7, TUBB3, TXN, TYR,
UBA52, UBE2D2, UGT1A1, UMPS, URB1, USP14, USP4, UTP18, VCPKMT, VDAC1, VIM, VIPR2, VNN2, VNN3P, VPS13A, VPS13B, VPS45, VPS9D1, VSIR, WAS, WIPF1, XPNPEP1, XPR1, YIF1A, YWHAQ,
ZAP70, ZBP1, ZC3H18, ZFP91, ZFYVE19, ZNF213, ZNF43, ZNF688, ZNF785

Identifier: BTO:0000751
Parent terms: is a hematopoietic cell
Child terms with annotated genes: granulocyte (42); lymphocyte (474); monocyte (72)
